Gene list: Hereditary methemoglobinemia recessive
Species: Homo sapiens
Database: Enrichr library Rare Diseases AutoRIF ARCHS4 Predictions
Set type: genes associated with a disease
Resource: https://amp.pharm.mssm.edu/geneshot/

Genes (200):
ABCC1, ABCD1, ACTN1, ACTN4, ADAM15, AKT1, AKT1S1, ANAPC2, ANKRD52, ANXA11, AP1B1, APH1A, ARHGEF11, ATN1, ATXN2L, BAG6, BCAR1, BCL2L1, BCL3, BCL9L, BLTP2, BSG, CAPN1, CAPN15, CAPNS1,
CARM1, CD151, CD81, CDC42BPB, CDC42EP1, CEBPB, CENPB, CEP170B, CERS2, CHMP4B, CHPF2, CIC, CLCN7, CLPTM1, CLUH, CNOT12, CNOT3, CRTAP, CTDNEP1, CTSA, CTSD, DLST, DNM2, DVL3, EHD1,
EHD2, EIF4G1, ENG, ERF, ERGIC1, FAM120A, FBRS, FLII, FLNA, FURIN, GAA, GAK, GANAB, GAS2L1, GIPC1, GNB2, GRINA, GRN, HDGF, HDLBP, HNRNPUL1, IER3, INF2, INPPL1, INTS1,
IRAK1, ISY1-RAB43, ITGB5, KDELR1, KDM5C, KLF16, LAMP1, LASP1, LMNA, LRP10, LRP5, LRRC59, MAFG, MAFK, MAP2K3, MAPKAPK2, METRNL, MGAT1, MGAT4B, MINK1, MOGS, MYH9, MYO1C, NACC1, NAGLU,
NCOR2, NDST1, NECTIN2, NELFB, NFE2L1, NHERF2, NIBAN2, NOMO1, NOMO2, NOP9, NPLOC4, NUCB1, OGFR, P4HB, PACSIN2, PCNX3, PFKFB3, PHRF1, PIEZO1, PIM3, PLEKHM2, PLOD3, PLXNB2, PLXND1, PPP1R12C,
PPP6R1, PRKCSH, PRRC2A, PTBP1, PTPA, PTPN23, PVR, PXDC1, RAB1B, RAB35, RAB3IL1, RAB5C, REXO1, RNH1, RRAS, RRBP1, RXRA, SART1, SBNO2, SCAF1, SCRIB, SDF4, SEC16A, SEC61A1, SELENON,
SEPTIN9, SHB, SLC10A3, SLC2A4RG, SLC38A10, SLC39A7, SLC4A2, SMARCD2, SMG5, SORBS3, SPHK1, SPSB1, SQSTM1, SRC, SRXN1, STRN4, SUPT6H, SZRD1, TAOK2, TBC1D9B, TFE3, TICAM1, TIMP2, TLN1, TMBIM1,
TMED9, TMEM127, TMEM184B, TMEM214, TMEM259, TMEM63B, TNFRSF1A, TNIP1, TNS3, TPD52L2, TRAF7, TRIM25, TRIP10, TSPAN4, U2AF2, UBE2Z, UPF1, USP12, VPS37C, WDR1, WDR81, ZC3H7B, ZDHHC5, ZNF787, ZNF865
